Organism: Gallus gallus
Source: Gene Ontology annotations
Aspect: biological process
Evidence codes: IEA electronic annotation

Genes annotated directly (1):
- SLC25A17 (solute carrier family 25 member 17): involved in, IEA

Further genes annotated to more specific terms (17):
- A0A8V0YYX9
- LOC107056693 (uncharacterized LOC107056693)
- LOC418298 (solute carrier family 25 member 33-like)
- LRRC8A (leucine rich repeat containing 8 VRAC subunit A)
- SHOC2 (SHOC2, leucine rich repeat scaffold protein)
- SLC17A9 (solute carrier family 17 member 9)
- SLC19A1 (solute carrier family 19 member 1)
- SLC25A32 (solute carrier family 25 member 32)
- SLC25A33 (solute carrier family 25 member 33)
- SLC25A36 (solute carrier family 25 member 36)
- SLC25A4 (solute carrier family 25 member 4)
- SLC25A47 (solute carrier family 25 member 47)
- SLC25A5 (solute carrier family 25 member 5)
- SLC25A51 (solute carrier family 25 member 51)
- SLC25A6 (solute carrier family 25 member 6)
- SLC35B2 (solute carrier family 35 member B2)
- SLC35B3 (solute carrier family 35 member B3)

GO term: nucleotide transmembrane transport
The directed movement of nucleotide across a membrane.
Identifier: GO:1901679
Synonyms: nucleotide membrane transport
Parent terms: is a nucleotide transport; is a transmembrane transport
Child terms with annotated genes: FAD transmembrane transport (2); NAD transmembrane transport (3); mitochondrial ADP transmembrane transport (4); 5'-adenylyl sulfate transmembrane transport (2); 3'-phospho-5'-adenylyl sulfate transmembrane transport (2); guanine nucleotide transmembrane transport (5); pyrimidine nucleotide import into mitochondrion (3); mitochondrial ATP transmembrane transport (4)
